Organism: Saccharomyces cerevisiae S288C
Source: Gene Ontology annotations
Aspect: biological process
Evidence codes: IBA biological aspect of ancestor

Genes annotated directly (1):
- THG1 (tRNA guanylyltransferase): involved in, IBA

Further genes annotated to more specific terms (16):
GEP5, PET130, POP1, POP3, POP4, POP5, POP6, POP7, POP8, PSP2, RPM1, RPM2, RPP1, RPR2, RRG1, RRG8

GO term: tRNA 5'-end processing
The process in which the 5' end of a pre-tRNA molecule is converted to that of a mature tRNA.
Identifier: GO:0099116
Synonyms: tRNA 5' processing
Parent terms: is a RNA 5'-end processing; is a tRNA processing
Child terms with annotated genes: tRNA 5'-leader removal (12); mitochondrial tRNA 5'-end processing (5)
